Fosinopril Metabolism Pathway
Mus musculus, SMPDB, Enrichment Map gene sets

Identifier: SMP0000594
Note: members projected from human orthologs

Genes (1):
- Ace (angiotensin I converting enzyme)
